response to oxidative stress
Canis lupus familiaris, Gene Ontology annotations

Any process that results in a change in state or activity of a cell or an organism (in terms of movement, secretion, enzyme production, gene expression, etc.) as a result of oxidative stress, a state often resulting from exposure to high levels of reactive oxygen species, e.g. superoxide anions, hydrogen peroxide (H2O2), and hydroxyl radicals.

Identifier: GO:0006979
Parent terms: is a response to stress
Child terms with annotated genes: response to reactive oxygen species (73); response to hydroperoxide (6); cellular response to oxidative stress (118); response to photooxidative stress (1)
Aspect: biological process
Evidence codes: IBA biological aspect of ancestor; IEA electronic annotation

Genes annotated directly: involved in, IEA (65):
PSMA7 GCLM GPX5 PINK1 PSMB6 PSMB3 USP25 PSMB4 CHEK2 DUOX2 NCOA7 SELENOK BANF1 PSMB7 RIPK1 MT-III GCLC NFE2L2 NDUFA12 SRXN1 LPO PTGS1 NXNL1 NDUFA6 NAPRT
NQO1 LOC100686569 PSMB2 PRDX6 GPX3 PARK7 GPX2 TRIM25 ETFDH PSMA2 CAT LRRK2 CHRNA4 MSRB2 TPO FBN1 GPX8 UBR4 C19orf12 GPX4 GPX7 PSMB5 GPX1 PXDNL ABL1
PTGS2 OGG1 OXSR1 DGKK FOXO4 TRIM32 GPX6 MPO MSRB3 CYGB EPX PNKP PXDN A0A8I3NP28 DUOX1

Genes annotated directly: involved in, IBA; IEA (15):
A0A8I3NHE7, A0A8I3S5X5, HMOX2, OXR1, HMOX1, A0A8I3N0Y4, PRDX1, PRDX2, MEAK7, A0A8I3NJR8, TXNIP, TLDC2, A0A8I3NXE5, PRDX4, PRDX3

Further genes annotated to more specific terms (103):
NET1 A0A8I3PI24 APOD FER CD36 STX2 DHRS2 ATP13A2 TXNRD1 PPEF2 RPS3 GPR37L1 SLC4A11 ADPRS PEX13 MMP3 SOD1 EDNRA SOD2 CRYGD LONP1 SESN2 MAPK13 GPR37 GSR
RELA PLK3 SNCA TXNRD3 STX4 FOXP3 KEAP1 MB SETX CUL1 CCS PDCD10 CHCHD2 TET1 PYCR2 PYROXD1 ECT2 HDAC6 PLA2R1 ROMO1 PTPRN G6PD RAD52 XRCC1 HIF1A
ZNF580 RNF112 PEX12 RLIG1 BRF2 SELENOS PRKCD PEX2 PRDX5 FOXO3 WNT16 ANKZF1 RHOB TRPM2 ATF2 PEX10 FABP1 TRPA1 ARNT IL6 PRKAA1 OSER1 HTRA2 MSRA ATF4
PEX14 SOD3 MAPK7 VRK2 PRKAA2 TMEM161A AIF1 COA8 TXNRD2 PNPT1 PPIF EIF2S1 AQP1 STK26 PJVK FANCC FOS MAP3K5 A0A8I3PR58 MGST1 STK25 ATM EDN1 SRC PYCR1
PDK2 APOA4 UCP1
